developmental induction
Homo sapiens, miEAA, miRPathDB GO Biological process mature

microRNAs (4):
- hsa-miR-148a-3p
- hsa-miR-152-3p
- hsa-miR-3619-3p
- hsa-miR-448
